GO term: serine-type endopeptidase inhibitor activity
Species: Candida albicans SC5314
Database: Gene Ontology annotations
Description: Binds to and stops, prevents or reduces the activity of a serine-type endopeptidase.
Identifier: GO:0004867
Parent terms: is a endopeptidase inhibitor activity
Aspect: molecular function
Evidence codes: IEA electronic annotation

Genes annotated directly (1):
- KEX2 (kexin): enables, IEA
